Disease: limb-mammary syndrome
Species: Homo sapiens
Database: GenCC gene-disease validity submissions
Identifier: MONDO:0011334

Genes (1):
- TP63 (tumor protein p63): supportive (autosomal dominant, Orphanet) PMID:11462173; definitive (autosomal dominant, G2P) PMID:11462173 PMID:12766194
